Nicotinate Metabolism iModulon
Mycobacterium tuberculosis H37Rv, iModulonDB, dataset modulome

Function: iModulon enriched with the nicotinate and nicotinamide metabolism KEGG pathway
Category: Central Carbon
Overlap with the known regulon: precision 15%, recall 23%
Method: independent component analysis of an RNA expression compendium
Expression variance explained: 0.22%

Member genes:
- pntAa (Rv0155): NAD(P) transhydrogenase subunit alpha PntAa [Energy production and conversion]
- pntAb (Rv0156): NAD(P) transhydrogenase subunit alpha PntAb [Energy production and conversion]
- pntB (Rv0157): NAD(P) transhydrogenase subunit beta PntB [Energy production and conversion]
- bioD (Rv1570): ATP-dependent dethiobiotin synthetase BioD [Coenzyme transport and metabolism]
- lipP (Rv2463): esterase/lipase LipP [Defense mechanisms]
- Rv2656c: prophage protein [Function unknown]
- relG (Rv2866): toxin RelG [Transcription]
- Rv3654c: hypothetical protein [Function unknown]
- Rv3745c: hypothetical protein [Carbohydrate transport and metabolism]
- mycP1 (Rv3883c): membrane-anchored mycosin [Post-translational modification, protein turnover,and chaperones]
